Organism: Dictyostelium discoideum
Source: Gene Ontology annotations
Aspect: molecular function
Evidence codes: IBA biological aspect of ancestor; IDA direct assay; IEA electronic annotation

Genes annotated directly (4):
- omt12 (O-methyltransferase family 2 protein): enables, IDA PMID:18252726; IEA
- DDB_G0277333 (hypothetical protein): enables, IEA; IBA
- trmt11 (tRNA guanosine-2'-O-methyltransferase 11): enables, IEA; IBA
- DDB_G0269658 (hypothetical protein): enables, IEA; IBA

Genes annotated directly: enables, IEA (54):
- DDB_G0273547 (hypothetical protein)
- DDB_G0285065 (hypothetical protein)
- omt4 (O-methyltransferase family 2 protein)
- DDB_G0292960 (hypothetical protein)
- DDB_G0269676 (hypothetical protein)
- DDB_G0269348 (hypothetical protein)
- DDB_G0279261 (hypothetical protein)
- DDB_G0295715 (NOL1/NOP2/Sun family protein)
- dnmA (DNA -methyltransferase)
- DDB_G0267954 (hypothetical protein)
- DDB_G0268132 (SET domain-containing protein)
- DDB_G0278505 (hypothetical protein)
- DDB_G0273135 (hypothetical protein)
- DDB_G0288271
- DDB_G0275359 (hypothetical protein)
- DDB_G0282549 (hypothetical protein)
- nol1 (NOL1/NOP2/Sun family protein)
- DDB_G0293440 (hypothetical protein)
- DDB_G0291578 (hypothetical protein)
- DDB_G0277479 (hypothetical protein)
- DDB_G0267872 (NOL1/NOP2/Sun family protein)
- DDB_G0278427 (hypothetical protein)
- fsjA (rRNA -methyltransferase)
- omt7 (O-methyltransferase family 2 protein)
- fbl (rRNA 2'-O-methyltransferase)
- DDB_G0275041 (hypothetical protein)
- DDB_G0292048 (hypothetical protein)
- dmtA (O-methyltransferase family 2 protein)
- coq5
- DDB_G0279593 (D111/G-patch domain-containing protein)
- DDB_G0273625 (hypothetical protein)
- DDB_G0284343 (hypothetical protein)
- DDB_G0271370 (hypothetical protein)
- DDB_G0273417 (hypothetical protein)
- DDB_G0290553 (NOL1/NOP2/Sun family protein)
- dph5 (diphthamide biosynthesis protein 5)
- DDB_G0291580 (hypothetical protein)
- fsjC
- omt2 (O-methyltransferase family 2 protein)
- DDB_G0288547 (hypothetical protein)
- prmt5 (Skb1 family protein)
- omt9 (O-methyltransferase family 2 protein)
- omt11 (O-methyltransferase family 2 protein)
- DDB_G0272708 (hypothetical protein)
- DDB_G0275203 (hypothetical protein)
- smt1 (hypothetical protein)
- mgmt
- fsjB
- DDB_G0293682 (hypothetical protein)
- DDB_G0293118 (hypothetical protein)
- DDB_G0292286 (hypothetical protein)
- DDB_G0291616 (hypothetical protein)
- omt10 (O-methyltransferase family 2 protein)
- DDB_G0289355 (hypothetical protein)

Genes annotated directly: enables, IBA (16):
- DDB_G0286413 (hypothetical protein)
- DDB_G0283975 (hypothetical protein)
- DDB_G0293670 (hypothetical protein)
- DDB_G0285903 (hypothetical protein)
- DDB_G0291410 (hypothetical protein)
- DDB_G0285905 (hypothetical protein)
- DDB_G0268336 (hypothetical protein)
- DDB_G0291426 (hypothetical protein)
- DDB_G0291654 (hypothetical protein)
- DDB_G0284401 (hypothetical protein)
- DDB_G0281055 (hypothetical protein)
- DDB_G0281053 (hypothetical protein)
- DDB_G0289999 (hypothetical protein)
- DDB_G0290001 (hypothetical protein)
- DDB_G0293668 (hypothetical protein)
- DDB_G0270182 (hypothetical protein)

Further genes annotated to more specific terms (96):
- bopA (hypothetical protein)
- cnrI (SET domain-containing protein)
- coq3
- DDB_G0267502 (hypothetical protein)
- DDB_G0267734 (hypothetical protein)
- DDB_G0267834 (hypothetical protein)
- DDB_G0268252 (hypothetical protein)
- DDB_G0268280 (hypothetical protein)
- DDB_G0268386 (hypothetical protein)
- DDB_G0268558 (hypothetical protein)
- DDB_G0268718 (hypothetical protein)
- DDB_G0268948 (hypothetical protein)
- DDB_G0269722 (hypothetical protein)
- DDB_G0269826 (hypothetical protein)
- DDB_G0270580 (UPF0558 protein)
- DDB_G0271316 (hypothetical protein)
- DDB_G0271754 (hypothetical protein)
- DDB_G0272678 (hypothetical protein)
- DDB_G0273027 (hypothetical protein)
- DDB_G0273253 (SET domain-containing protein)
- DDB_G0273393 (MYND-type zinc finger-containing protein)
- DDB_G0273589 (SET domain-containing protein)
- DDB_G0273591 (MYND-type zinc finger-containing protein)
- DDB_G0274073 (hypothetical protein)
- DDB_G0275621 (hypothetical protein)
- DDB_G0275919 (hypothetical protein)
- DDB_G0276237 (hypothetical protein)
- DDB_G0277003 (hypothetical protein)
- DDB_G0277331 (SET domain-containing protein)
- DDB_G0278479 (hypothetical protein)
- DDB_G0278747 (hypothetical protein)
- DDB_G0278829 (hypothetical protein)
- DDB_G0279211 (cobalamin-independent methionine synthase)
- DDB_G0279347 (hypothetical protein)
- DDB_G0279755 (OB fold-containing protein, nucleic acid binding)
- DDB_G0280123 (hypothetical protein)
- DDB_G0280421 (hypothetical protein)
- DDB_G0281059
- DDB_G0281259 (hypothetical protein)
- DDB_G0281543 (hypothetical protein)
- DDB_G0282239 (N2227-like domain-containing protein)
- DDB_G0282393 (hypothetical protein)
- DDB_G0283443 (SET domain-containing protein)
- DDB_G0283949 (hypothetical protein)
- DDB_G0284575 (hypothetical protein)
- DDB_G0285209 (hypothetical protein)
- DDB_G0285499 (hypothetical protein)
- DDB_G0285577 (hypothetical protein)
- DDB_G0286199 (hypothetical protein)
- DDB_G0287111 (hypothetical protein)
- DDB_G0287857 (hypothetical protein)
- DDB_G0288011
- DDB_G0288227 (histone-lysine N-methyltransferase)
- DDB_G0288255 (hypothetical protein)
- DDB_G0288495 (hypothetical protein)
- DDB_G0288643 (hypothetical protein)
- DDB_G0288673 (hypothetical protein)
- DDB_G0289303 (SET domain-containing protein)
- DDB_G0289321 (hypothetical protein)
- DDB_G0290183 (hypothetical protein)
- DDB_G0291195 (hypothetical protein)
- DDB_G0291484 (hypothetical protein)
- DDB_G0291740 (hypothetical protein)
- DDB_G0292140 (SET domain-containing protein)
- DDB_G0292448 (hypothetical protein)
- DDB_G0292454 (SET domain-containing protein)
- DDB_G0293042 (hypothetical protein)
- DDB_G0293078 (hypothetical protein)
- DDB_G0293244 (hypothetical protein)
- DDB_G0293294 (hypothetical protein)
- DDB_G0293380 (hypothetical protein)
- DDB_G0294595 (MYND-type zinc finger-containing protein)
- DDB_G0294629 (SET domain-containing protein)
- DG2033
- dimt1l (dimethyladenosine transferase)
- dotA (DOT1 domain-containing protein)
- emg1 (hypothetical protein)
- icmA-1
- icmA-2
- mettl1 (tRNA -methyltransferase)
- midA (DUF185 family protein)
- mtr (5-methyltetrahydrofolate:L-homocysteine S-methyltransferase)
- omt1 (O-methyltransferase family 3 protein)
- omt3
- omt5 (O-methyltransferase family 3 protein)
- omt6 (O-methyltransferase family 3 protein)
- pcmA (hypothetical protein)
- pemtA (phosphatidylethanolamine N-methyltransferase)
- pemtB (phosphatidylethanolamine N-methyltransferase)
- prmt1
- prmt2
- set1 (SET domain-containing protein)
- suvA (SET domain-containing protein)
- thyA (thymidylate synthase)
- trmt5 (tRNA -methyltransferase)
- trmt61 (tRNA (adenine-N(1)-)-methyltransferase catalytic subunit)

GO term: methyltransferase activity
Catalysis of the transfer of a methyl group to an acceptor molecule.
Identifier: GO:0008168
Parent terms: is a transferase activity, transferring one-carbon groups
Child terms with annotated genes: C-methyltransferase activity (10); N-methyltransferase activity (63); O-methyltransferase activity (21); S-methyltransferase activity (4); RNA methyltransferase activity (53); protein methyltransferase activity (68); S-adenosylmethionine-dependent methyltransferase activity (131); DNA-methyltransferase activity (1); 5,10-methylenetetrahydrofolate-dependent methyltransferase activity (1)
